Organism: Homo sapiens
Source: Enrichr library lncHUB lncRNA Co-Expression
Set type: genes whose expression correlates most with the named gene across public RNA-seq samples
Resource: https://amp.pharm.mssm.edu/lnchub/

Genes (100):
- ADO (2-aminoethanethiol dioxygenase)
- ATAT1 (alpha tubulin acetyltransferase 1)
- B3GALT6 (beta-1,3-galactosyltransferase 6)
- BAD (BCL2 associated agonist of cell death)
- BRF1 (BRF1 general transcription factor IIIB subunit)
- C11orf68 (chromosome 11 open reading frame 68)
- C11orf98 (chromosome 11 open reading frame 98)
- C1orf122 (chromosome 1 open reading frame 122)
- CASTOR1 (cytosolic arginine sensor for mTORC1 subunit 1)
- CATSPERH (catsper channel auxiliary subunit eta)
- CCDC142 (coiled-coil domain containing 142)
- CCDC85B (coiled-coil domain containing 85B)
- CHCHD1 (coiled-coil-helix-coiled-coil-helix domain containing 1)
- CUEDC2 (CUE domain containing 2)
- DALRD3 (DALR anticodon binding domain containing 3)
- DEAF1 (DEAF1 transcription factor)
- DUSP28 (dual specificity phosphatase 28)
- EBF4 (EBF transcription factor 4)
- ENDOV (endonuclease V)
- FAAP20 (FA core complex associated protein 20)
- FAM228B (family with sequence similarity 228 member B)
- FAM89B (family with sequence similarity 89 member B)
- FBXL15 (F-box and leucine rich repeat protein 15)
- FRS3 (fibroblast growth factor receptor substrate 3)
- GNL1 (G protein nucleolar 1)
- GPR137 (G protein-coupled receptor 137)
- GPSM1 (G protein signaling modulator 1)
- GRK4 (G protein-coupled receptor kinase 4)
- HDGFL2 (HDGF like 2)
- HES4 (hes family bHLH transcription factor 4)
- HES7 (hes family bHLH transcription factor 7)
- ING5 (inhibitor of growth family member 5)
- INO80B (INO80 complex subunit B)
- INO80B-WBP1 (INO80B-WBP1 readthrough (NMD candidate))
- JMJD1C (jumonji domain containing 1C)
- KLHL22 (kelch like family member 22)
- LBHD1 (LBH domain containing 1)
- LRRC24 (leucine rich repeat containing 24)
- LY6G5C (lymphocyte antigen 6 family member G5C)
- MCRIP1 (MAPK regulated corepressor interacting protein 1)
- MED16 (mediator complex subunit 16)
- MSLN (mesothelin)
- MZT2B (mitotic spindle organizing protein 2B)
- NAA38 (N-alpha-acetyltransferase 38, NatC auxiliary subunit)
- NECAB3 (N-terminal EF-hand calcium binding protein 3)
- NFKBIL1 (NFKB inhibitor like 1)
- NLGN2 (neuroligin 2)
- NME3 (NME/NM23 nucleoside diphosphate kinase 3)
- NUTM2A (NUT family member 2A)
- NUTM2B (NUT family member 2B)
- NUTM2D (NUT family member 2D)
- NUTM2E (NUT family member 2E)
- PANO1 (proapoptotic nucleolar protein 1)
- PCBP4 (poly(rC) binding protein 4)
- PDZD7 (PDZ domain containing 7)
- PEX39 (peroxisomal biogenesis factor 39)
- PIP5KL1 (phosphatidylinositol-4-phosphate 5-kinase like 1)
- POLL (DNA polymerase lambda)
- POLR2F (RNA polymerase II, I and III subunit F)
- PPP1R14B (protein phosphatase 1 regulatory inhibitor subunit 14B)
- PPP2R2D (protein phosphatase 2 regulatory subunit Bdelta)
- PRR3 (proline rich 3)
- PTOV1 (PTOV1 extended AT-hook containing adaptor protein)
- PTRHD1 (peptidyl-tRNA hydrolase domain containing 1)
- PWWP2B (PWWP domain containing 2B)
- RAB11B (RAB11B, member RAS oncogene family)
- REEP3 (receptor accessory protein 3)
- RING1 (ring finger protein 1)
- RNASEH2C (ribonuclease H2 subunit C)
- RNF208 (ring finger protein 208)
- SCAND1 (SCAN domain containing 1)
- SCYL1 (SCY1 like pseudokinase 1)
- SGCZ (sarcoglycan zeta)
- SHD (Src homology 2 domain containing transforming protein D)
- SMPDL3B (sphingomyelin phosphodiesterase acid like 3B)
- SPATC1L (spermatogenesis and centriole associated 1 like)
- STX5 (syntaxin 5)
- TADA3 (transcriptional adaptor 3)
- TBKBP1 (TBK1 binding protein 1)
- THTPA (thiamine triphosphatase)
- THYN1 (thymocyte nuclear protein 1)
- TLCD5 (TLC domain containing 5)
- TPGS1 (tubulin polyglutamylase complex subunit 1)
- TRAPPC12 (trafficking protein particle complex subunit 12)
- UQCC3 (ubiquinol-cytochrome c reductase complex assembly factor 3)
- WBP1 (WW domain binding protein 1)
- WDR6 (WD repeat domain 6)
- YPEL1 (yippee like 1)
- ZBTB22 (zinc finger and BTB domain containing 22)
- ZFPL1 (zinc finger protein like 1)
- ZFTRAF1 (zinc finger TRAF-type and ring finger containing 1)
- ZGLP1 (zinc finger GATA like protein 1)
- ZNF414 (zinc finger protein 414)
- ZNF579 (zinc finger protein 579)
- ZNF580 (zinc finger protein 580)
- ZNF593 (zinc finger protein 593)
- ZNF653 (zinc finger protein 653)
- ZNF821 (zinc finger protein 821)
- ZNHIT2 (zinc finger HIT-type containing 2)
- ZNRD2 (zinc ribbon domain containing 2)

Set: JMJD1C-AS1
